# ZFPM2 (zinc finger protein, FOG family member 2)

Organism: Homo sapiens
Source: ChEA3 tissue library, hematopoietic
Content: genes co-expressed with the factor in samples of this tissue

Co-expressed genes (300):
CTD-2351A8.1, OSTF1P1, SLC9C1, NFU1P2, HMGB1P19, RP11-111G20.3, RP11-18O15.1, AC009310.1, SLC25A23, YWHAQP9, OR51I2, ZNF431, CLUHP6, ZNF971P, ADAM20P3, RP11-335M9.1, PRELID3BP11, RPS24P12, RAD23BP1, FN3K, RP11-274B18.3, SLC47A1P1, MMP16, MEGF8, EXTL3,
SLITRK2, C10orf90, OR4A45P, ITIH4, UBXN8, OR51A3P, LRRC66, PDE7B, PRR23C, CSMD2, PSG3, SH2D3A, PLPP2, LINC02898, RP11-308N19.5, TAF3, GAS2L2, TRIM60P3Y, CACNG8, GPR85, RUFY3, RP5-1118D24.2, DESI1, NUBPL, PLA2G2D,
AGR3, AC005522.6, FASTK, RP11-183C12.1, TRIM36, IYD, RPL7AP57, CBLL2, NANOGNB, CFHR1, GPX6, ZNF519, RNF144B, SERAC1, PDLIM3, NXF2, RP4-640E24.1, TMEM266, NXN, ATP5PBP6, TPH2, RSKR, NHSL1, NAP1L6P, SPHKAP,
AC138517.6, PDP2, KLHL26, GIN1, DISP2, FMN2, AC090154.1, IRAK2, CDH18, GABRA2, TIRAP, RP11-548H18.2, BTF3P5, ZIM3, ZNF716, BMP15, TSSK1B, ACTR6, KLLN, ZNF556, ZPLD1, HES2, CCR4, PTPRQ, NCOR1P2,
C15orf40, LRRC36, SSTR2, AC008686.1, INO80C, SIGLEC11, PTGR2, AMPH, DGKK, THNSL2, RP1-164F3.8, RPUSD4, CTD-2015H6.2, LDHAL6CP, RAD51C, SULT1C4, PCDHA4, GPR157, RP11-395C3.1, NKAP, ZFAT, RILPL1, LLNLF-187D8.1, ZNF483, NR1H4,
EFR3B, SHISA9, AC007040.11, LRRC74B, ARL10, ZYG11A, RGS9, ZNF674, WDR90, TATDN3, COL9A1, SBSPON, NCMAP, RPL12P17, GRID2, CH17-78J1.1, ABI3BP, NMNAT1, DOCK8-AS1, TRIM73, FAAP24, SYDE2, SHLD2P2, LRRC19, CA5A,
TNFRSF9, GRIK2, OR4A14P, FAUP2, TANC2, RIMS2, TIMM44, KCNJ5, TLCD2, CNKSR3, RP11-270M14.1, CFAP221, ZNF471, ADAMTS4, RHBDD3, RP11-451M19.2, SLC29A4, RPL12P6, CREBRF, TSLIG3C, DRAM1, RP11-252A24.2, DAPK2, TACC2, COPS7B,
RP11-38O23.4, SLC7A14, ZNF543, ZFYVE16, CACNA1A, ACBD7, EIF4HP2, AMFR, NOS1, ZNF790, SYNPO2L, DACT3, SYTL2, FFAR4, TRIM16L, RP11-346I3.2, AC156455.2, SLC67A1-AS, NR1I3, SLC9A6, CTRC, METTL8, CDC20B, TYRO3, HAMP,
IGHVII-30-43, XPNPEP3, C1orf146, RP11-1348G14.1, ZNF200, RBPJP6, TMEM25, SLC14A2, GLB1L3, TMEM52B, EMP2, RP11-659P15.2, PNMA2, CTB-159G17.3, CNDP1, ANKS4B, BCL2L14, ZNF382, GJC1, ADCY8, POU2F3, MIPOL1, ZNF791, SCN3B, ASB18,
RP11-177B4.1, SHLD3, CHST5, RP11-333E13.4, RPS4XP3, EML1, SLC46A1, PRR19, CTCFL, FGF13, CIDECP1, GPR83, SLC6A4, AMN1, DRC7, TSPAN10, TRIM72, ZNF43, PRSS27, SORBS2, ZNF671, PIGR, BARX2, MYO15A, RP11-153I24.5,
RP11-217O12.1, SCD5, DAW1, PDE4C, SEC14L3, FAM228B, ADAMTSL3, TRIM23, ZNHIT3, STMND1, CFAP54, HYAL4, ARHGEF28, MGAT4C, CATSPERG, ASB4, ZNF429, C2orf80, ADAM29, RP11-331G2.6, METTL8P1, PCDHB1, AKR1D1, GFOD2, TOGARAM2,
HYPK, RP11-618N24.1, RP11-354K4.1, ELAVL2, SLC25A53, SPACA9, TFPI, RP11-286N22.8, CHST6, RND1, C6orf132, PRELP, DDX50P1, PIWIL2, GHR, EFCAB12, HSD17B2, DENND2A, CDKL5, FBXO15, ZBTB8B, TFAP4, RP11-231P20.6, CAMK2B, ST8SIA1
